Organism: Canis lupus familiaris
Source: Gene Ontology annotations
Aspect: molecular function
Evidence codes: IBA biological aspect of ancestor; IEA electronic annotation

Genes annotated directly (3):
- ITPR1 (inositol 1,4,5-trisphosphate receptor type 1): enables, IEA
- ITPR2 (inositol 1,4,5-trisphosphate receptor type 2): enables, IEA; IBA
- ITPR3 (inositol 1,4,5-trisphosphate receptor type 3): enables, IEA

GO term: inositol 1,4,5-trisphosphate-gated calcium channel activity
Enables the transmembrane transfer of a calcium ion by a channel that opens when inositol 1,4,5-trisphosphate (IP3) has been bound by the channel complex or one of its constituent parts.
Identifier: GO:0005220
Synonyms: inositol 1,4,5-trisphosphate-sensitive calcium-release channel activity; inositol-1,4,5-trisphosphate receptor activity; InsP3 receptor; IP3 receptor activity
Parent terms: is a intracellularly gated calcium channel activity
